Organism: Sus scrofa
Source: Gene Ontology annotations
Aspect: biological process
Evidence codes: IEA electronic annotation

Genes annotated directly (3):
- DCPS (decapping enzyme, scavenger): involved in, IEA
- NUDT12 (nudix hydrolase 12): involved in, IEA
- DCP1A: involved in, IEA

Further genes annotated to more specific terms (7):
DCP1B, DCP2, EDC3, EDC4, LSM1, PATL1, SPG11

GO term: mRNA methylguanosine-cap decapping
Cleavage of the 5'-methylguanosine-cap of an mRNA. The methylguanosine-cap is present at the 5'-end of eukaryotic mRNAs. Decapping inactivates translation initiation and promotes 5'-to-3' decay of mRNA.
Identifier: GO:0110156
Parent terms: is a mRNA metabolic process; is a RNA decapping
Child terms with annotated genes: deadenylation-dependent decapping of nuclear-transcribed mRNA (7); deadenylation-independent decapping of nuclear-transcribed mRNA (4)
